glycerone-phosphate O-acyltransferase activity
Schizosaccharomyces pombe, Gene Ontology annotations

Catalysis of the reaction: acyl-CoA + glycerone phosphate = 1-acylglycerone 3-phosphate + CoA.

Identifier: GO:0016287
Parent terms: is a O-acetyltransferase activity
Aspect: molecular function
Evidence codes: IBA biological aspect of ancestor

Genes annotated directly (1):
- sct1 (glycerol-3-phosphate O-acyltransferase): enables, IBA
